Gene list: PMC6584338-jcav10p2520s2.xlsx-total Validated 1577 genes-KIT KIT
Species: Homo sapiens
Database: Enrichr library Rummagene kinases
Study: PMC6584338
Set type: gene sets mined from supplementary tables of open-access papers
Resource: https://rummagene.com/

Genes (14):
TIMP3, BNIP3L, PTEN, BBC3, BCL2L11, CDKN1B, TBK1, PIK3R1, ESR1, CDKN1C, FOS, DDIT4, ICAM1, BMF
